# unc-119 (Protein unc-119)

Organism: Caenorhabditis elegans
Source: ChIP-Atlas target genes
Method: ChIP-seq peaks within 1 kb of the transcription start site, averaged over public experiments; at most 1,000 genes are listed

Genes ranked by mean peak score (175):
K08D8.6, K08D8.1, C26H9A.3, Y51B9A.5, Y62E10A.3, Y57G11C.8, Y80D4G.2, trf-2, Y1A5A.1, C36E8.6, clec-9, sre-47, Y8A9A.2, Y23H5B.3, fbxa-75, clc-23, ZK1053.2, asp-19, Y47H10A.4, rgs-8.2, age-1, srh-246, C53C11.4, elk-2, clec-223,
Y41E3.13, spcs-3, K12H4.6, K12H4.5, K12H4.3, F55C5.17, pck-2, C55C3.8, fbxa-221, F39E9.14, Y105C5A.10, T13G4.4, rgs-8.1, irld-1, C17H11.4, nhr-141, oac-12, Y106G6E.8, sre-23, frm-7, frm-5.2, Y73F4A.1, Y53F4B.26, M02F4.2, C04A11.5,
Y81B9A.2, str-52, srbc-20, cpt-3, eel-1, col-181, cfim-2, T13C5.6, C14F11.7, col-85, ints-8, nrde-2, atad-3, spd-5, npp-6, twk-5, ears-2, uncp-18, T02E1.2, Y62F5A.12, Y43F4A.4, Y71A12B.12, mrps-28, pph-5, snx-17,
mlcd-1, ptc-1, mpk-2, ets-5, wrt-3, rps-24, F44E7.4, vps-39, atx-2, ecps-1, fmo-2, egl-17, sec-15, C28G1.2, nhr-255, cye-1, Y53F4B.7, C01C4.3, arrd-24, gcy-33, cpr-9, D1046.2, sor-3, K08F11.1, W07G1.1,
klp-6, supr-1, dnj-28, T27A3.8, M01F1.9, wdr-83, W01D2.3, pot-3, pcrg-1, E04F6.6, vps-51, lin-35, unc-85, sws-1, mrps-35, chst-1, C41C4.9, F55A11.6, Y52D5A.2, T26C11.2, mdt-26, ift-43, fut-3, egg-5, B0284.3,
F14F7.5, srh-19, Y75B12B.11, W02D3.4, W02D3.13, srx-125, F28H6.7, rpl-3, mog-4, W09G10.9, clec-122, haf-9, fbxl-4, rpl-15, K11H12.8, K11H12.1, tasp-1, rnf-113, K01G5.10, C03H12.1, cnk-1, zig-9, twk-48, mec-6, ttll-4,
pdl-1, col-185, ZK1248.17, H41C03.3, C24H11.2, C24H11.1, rab-7, mex-1, W03C9.5, C04A2.15, smvt-1, ZK622.4, duo-3, C04C11.25, wrb-1, Y50D4A.6, R11.4, saeg-1, spe-15, rocf-1, pqn-71, Y70C5C.1, ftt-2, T04D3.8, H39E23.3
